# response to lipid

Organism: Homo sapiens
Source: Harmonizome dataset GO Biological Process Annotations 2015
Set type: biological process

Any process that results in a change in state or activity of a cell or an organism (in terms of movement, secretion, enzyme production, gene expression, etc.) as a result of a lipid stimulus. (Gene Ontology, GO_0033993)

Genes (640):
AACS, AANAT, ABCA1, ABCA2, ABCC2, ABCG1, ABL1, ABL2, ABR, ACADS, ACER2, ACOD1, ACP5, ACR, ACSBG1, ACSL1, ACSL6, ACTA1, ACVR1, ADAM17, ADAM9, ADCY6, ADCYAP1, ADCYAP1R1, ADD1,
ADH5, ADIPOQ, ADM, ADNP2, AGL, AGTR2, AGXT, AICDA, AKIRIN2, AKR1C2, AKR1C3, ALDH1A2, ALDH3A1, ALOX12, ALPL, ANKRD1, ANXA1, APOA1, APOA2, APOB, APOE, AQP1, AQP2, AQP3, AQP4,
AREG, ARG1, ARNT2, ARSA, ARSB, ASCL1, ASH2L, ASS1, ASXL1, ATP1A1, ATP1A2, ATP1A3, ATP4B, AVP, AVPR1A, AXL, BAD, BCAS3, BCHE, BCKDHB, BCL2, BCR, BDH1, BDKRB1, BDNF,
BGLAP, BID, BMP6, BMP7, BRCA1, BRINP1, BRINP2, BRINP3, C5AR1, CA2, CA4, CA9, CACTIN, CAD, CALCR, CALR, CAMP, CASP1, CASP8, CASP9, CAV1, CCDC62, CCL19, CCL2, CCL20,
CCL21, CCL3, CCN2, CCNA2, CCNB1, CCND1, CCR5, CCR7, CD14, CD180, CD24, CD36, CD38, CD40, CD86, CDC73, CDK4, CDKN1A, CDKN1B, CDKN2D, CDO1, CEBPA, CEBPB, CEBPE, CFTR,
CHUK, CITED1, CITED2, CITED4, CLDN4, CLK2, CMPK2, CNGA3, CNP, CNR1, CNR2, COL1A1, COMT, CPN1, CPS1, CPT1A, CRH, CRHBP, CRIPAK, CRYAB, CSF2, CSF2RB, CSF3, CTNNA1, CTNNB1,
CTR9, CTSG, CTSH, CTSV, CX3CR1, CXCL1, CXCL10, CXCL11, CXCL13, CXCL16, CXCL2, CXCL3, CXCL5, CXCL6, CXCL8, CXCL9, CYP11A1, CYP17A1, CYP1A1, CYP1A2, CYP24A1, CYP26A1, CYP26B1, CYP27B1, CYP7A1,
DAB2IP, DCN, DEFB1, DGAT2, DHH, DKK1, DNAAF2, DRD4, DSG1, DSG2, DTYMK, DUSP1, DUSP10, DYNAP, E2F1, EDN1, EDNRA, EDNRB, EGFR, EGR1, ELANE, ELK1, ENG, EP300, EPHA3,
EPO, ESR1, ETS1, F2R, F7, FABP3, FAS, FASLG, FBXO32, FECH, FER, FFAR1, FFAR2, FFAR3, FGF10, FGFR4, FLT3, FMO1, FOS, FOSB, FOSL1, FOSL2, FOXA1, FOXP1, FZD10,
FZD4, FZD7, GAL, GATA3, GATA4, GATA6, GBA1, GBP2, GCH1, GDAP1, GDAP2, GFI1, GH1, GHRHR, GHRL, GIP, GIPR, GJB2, GJB6, GLI3, GNB1, GNG12, GNG2, GNPAT, GNRH1,
GOT1, GPER1, GPLD1, GPR83, GPX1, GPX4, GRIK4, GSTM3, GSTP1, H2AZ1, HCAR1, HEY1, HMGB2, HMGCL, HMGCS1, HMOX1, HNMT, HNRNPA0, HOXA1, HOXA2, HOXB13, HSD11B2, HSD17B2, HSF1, HTR1B,
HTR5A, HTR6, HTRA2, ICAM1, IDH1, IDO1, IFNG, IGF2, IGF2R, IGFBP2, IGFBP7, IHH, IL10, IL10RA, IL12A, IL12B, IL12RB2, IL13, IL15, IL18BP, IL1RN, IL22, IL23R, IL24, IL4R,
IL6, INHBA, INSIG2, IRAK1, IRAK3, IREB2, IRF8, ISL1, ITGB1, JAK2, JUN, JUNB, JUND, KAT5, KCNJ10, KCNJ11, KCNJ8, KCNK4, KLF4, KLF9, KMT2D, KMT2E, KRAS, KRT13, KRT19,
LBP, LCN2, LEP, LIAS, LILRB1, LITAF, LOX, LOXL1, LRP6, LRP8, LTA, LTK, LY96, LYN, MAOB, MAP2K1, MAPK1, MAPK14, MAPK15, MAPK8, MAPK9, MAPKAPK2, MAPKAPK3, MBP, MDK,
MDM2, MED1, MEF2C, MEST, MGARP, MGST1, MGST2, MICB, MLC1, MMP14, MMP15, MPO, MRC1, MSTN, MSX2, MTA1, MTAP, MYOD1, MYOG, NANOG, NCF2, NCOA1, NDUFA13, NEFL, NFKB1,
NFKBIB, NFKBIL1, NGF, NKX2-2, NKX3-1, NLRC3, NLRP3, NOCT, NOD2, NOS2, NOTCH1, NPC1, NQO1, NR1D1, NR1H3, NR1H4, NR2F2, NR3C1, NRF1, NTRK3, OCSTAMP, OGA, OGG1, OGT, OPRM1,
OR51E2, OSBPL7, OSR1, OTUD5, OVCA2, OXT, OXTR, P2RX7, PAF1, PALM3, PAQR7, PAQR8, PAX2, PAX6, PCK2, PCNA, PDCD7, PDE4B, PDE4D, PDGFA, PDGFB, PDGFRB, PDK3, PDK4, PDX1,
PELI1, PELP1, PF4, PF4V1, PFKFB1, PHC1, PID1, PITX2, PLAT, PLCG2, PLN, PLSCR3, PLSCR4, PMVK, PON1, PPARD, PPARG, PPARGC1A, PPARGC1B, PPBP, PRDX3, PSPH, PTCH1, PTEN, PTGDR,
PTGDS, PTGER1, PTGER2, PTGER3, PTGER4, PTGES, PTGFR, PTGIR, PTGS2, PTH, PTK2B, PTK6, PTK7, PTPRN, PTPRU, PYCARD, RAMP2, RAMP3, RARA, RARG, RBBP5, RBP4, RELA, REN, REST,
RET, RGS9, RNF14, RORA, RORC, RPS6KA3, RPS6KB1, RUVBL2, RXRA, RXRB, RXRG, S100A14, S100A7, S100A8, S100A9, S100B, SCAMP3, SCARB1, SCGB1A1, SDC1, SELE, SELENOS, SELP, SERPINA1, SERPINA7,
SERPINB9, SERPINE1, SERPINF1, SETX, SFRP1, SFTPC, SGMS1, SHPK, SLC10A3, SLC11A1, SLC18A2, SLC25A36, SLC34A1, SLC34A2, SLC6A1, SLC6A4, SLIT2, SLIT3, SMAD2, SMAD6, SMO, SMYD3, SNCA, SNW1, SOCS2,
SOD2, SOX2, SOX30, SOX9, SPARC, SPHK1, SPON2, SPP1, SRC, SRD5A2, SREBF1, SRR, SST, SSTR1, SSTR2, SSTR3, SSTR4, SSTR5, STAR, STAT3, STAT5B, STC1, STC2, STK11, STRA8,
STRN3, TAC1, TACR1, TACR3, TAT, TBX1, TBXA2R, TCF3, TEK, TESC, TFAP4, TFF1, TGFB1, TGFB2, TGFB3, TGFBR1, TGFBR2, TGFBR3, TH, THBD, THBS1, TIE1, TIMP4, TIRAP, TJP1,
TK1, TLR2, TLR4, TLR5, TMEM161A, TNC, TNF, TNFAIP3, TNFRSF11A, TNFRSF11B, TNFRSF1A, TNFRSF1B, TNFSF4, TNIP2, TNIP3, TPH2, TRAF6, TREM2, TRH, TRIB1, TRIM16, TRIM24, TRIM25, TRIM63, TRIML2,
TSHB, TSPO, TWF2, TXNIP, TYMS, UBE2L3, UCN, UCN2, UCN3, UCP2, UCP3, UGT1A1, UGT3A2, URI1, UTS2, VCAM1, VPS4B, WBP2, WFDC1, WNT10B, WNT11, WNT2, WNT3, WNT3A, WNT5A,
WNT5B, WNT6, WNT7A, WNT7B, WNT8A, WNT8B, WNT9A, WNT9B, XBP1, XRCC5, YY1, ZC3H12A, ZNF35, ZNF366, ZNF703

Link: http://amigo.geneontology.org/amigo/term/GO:0033993
